Organism: Canis lupus familiaris
Source: Gene Ontology annotations
Aspect: cellular component
Evidence codes: IBA biological aspect of ancestor; IEA electronic annotation

Genes annotated directly (3):
- GOLGA7 (golgin A7): part of, IBA; IEA
- GOLGA7B (golgin A7 family member B): part of, IBA; IEA
- ZDHHC9: part of, IEA

Further genes annotated to more specific terms (9):
- A0A8I3Q0K3
- ORMDL2 (ORMDL sphingolipid biosynthesis regulator 2)
- A0A8I3NLS7
- SPTLC3
- ORMDL1 (ORMDL sphingolipid biosynthesis regulator 1)
- SPTSSA
- ORMDL3 (ORMDL sphingolipid biosynthesis regulator 3)
- A0A8I3QII0
- SPTLC2

GO term: palmitoyltransferase complex
A protein complex with palmitoyltransferase activity.
Identifier: GO:0002178
Parent terms: is a transferase complex
Child terms with annotated genes: serine palmitoyltransferase complex (9)
